# hyperphosphatasia with impaired intellectual development syndrome

Organism: Homo sapiens
Source: DISEASES (Jensen lab), knowledge channel; confidence from 1 to 5

An autosomal recessive intellectual developmental disorder characterized by hyperphosphatasia and intellectual disability. Distinctive facial features including hypertelorism, long palpebral fissures, a nose with a broad bridge and a rounded tip, downturned corners of the mouth, and a thin upper lip are also often observed.

Genes annotated directly (3):
- PGAP2 (post-GPI attachment to proteins 2): confidence 5, MedlinePlus
- PIGO (phosphatidylinositol glycan anchor biosynthesis class O): confidence 5, MedlinePlus
- PIGV (phosphatidylinositol glycan anchor biosynthesis class V): confidence 5, MedlinePlus

Identifier: DOID:0070431
Synonyms: HPMRS; hyperphosphatasia-intellectual disability syndrome; hyperphosphatasia with intellectual disability syndrome; hyperphosphatasia with mental retardation; hyperphosphatasia with mental retardation syndrome; Mabry disease
Parent terms: is a autosomal recessive intellectual developmental disorder; is a phosphorus metabolism disease; is a Multiple Abnormalities
